negative regulation of cell growth
Gallus gallus, Gene Ontology annotations

Any process that stops, prevents, or reduces the frequency, rate, extent or direction of cell growth.

Identifier: GO:0030308
Synonyms: down regulation of cell growth; down-regulation of cell growth; downregulation of cell growth
Parent terms: is a regulation of cell growth; is a negative regulation of growth; is a negative regulation of cellular process
Regulates: negatively regulates cell growth
Child terms with annotated genes: negative regulation of axon extension (4); negative regulation of collateral sprouting (4); negative regulation of cell growth involved in contact inhibition (2); negative regulation of chondrocyte hypertrophy (2); negative regulation of dendrite extension (1)
Aspect: biological process
Evidence codes: IBA biological aspect of ancestor; IEA electronic annotation; IMP mutant phenotype; ISA sequence alignment; ISS sequence or structural similarity

Genes annotated directly (11):
- OSGIN1 (oxidative stress induced growth inhibitor 1): involved in, IBA
- SLIT2 (slit guidance ligand 2): involved in, IBA; IEA
- CGRRF1 (cell growth regulator with ring finger domain 1): involved in, IBA
- BCL6 (BCL6 transcription repressor): involved in, IEA; ISS PMID:10490843
- OVOB (ovomucin subunit beta): involved in, IMP
- INHBA (inhibin beta A subunit): involved in, IEA; ISS
- RB1 (RB transcriptional corepressor 1): involved in, IEA; ISS
- STK11 (serine/threonine kinase 11): involved in, IEA; ISS
- OSGIN2 (oxidative stress induced growth inhibitor family member 2): involved in, IBA
- TGFB2 (transforming growth factor beta 2): involved in, ISS; IEA; ISA PMID:10401723
- NME6 (NME/NM23 nucleoside diphosphate kinase 6): involved in, IBA; IEA

Genes annotated directly: involved in, IEA (40):
A0A8V0YDX6, ACVR1B, BMP10, BMPR2, BRCA1, CCN3, CDKN1B, CDKN2AIP, CRLF3, DCBLD2, DCSTAMP, DCUN1D3, DNAJB2, ENPP1, FBP1, FHL1, FRZB, GAS1, HNF4A, HYAL1, HYAL2, IP6K2, MINAR1, MSX1, MYL2,
NAIF1, PPP1R19B, PPT1, RACK1, RBBP7, SESN1, SESN2, SFRP1, SFRP2, SLIT3, SMARCA2, SMARCA4, ST7L, VGLL4, WT1

Further genes annotated to more specific terms (12):
- MAP2 (microtubule associated protein 2)
- DIP2B (disco interacting protein 2 homolog B)
- LATS2 (large tumor suppressor kinase 2)
- SEMA3G (semaphorin 3G)
- CDHR2 (cadherin related family member 2)
- ULK2 (unc-51 like autophagy activating kinase 2)
- EPHA7 (EPH receptor A7)
- PTPRS (protein tyrosine phosphatase, receptor type S)
- OSTN (osteocrin)
- ULK1 (unc-51 like autophagy activating kinase 1)
- IHH (indian hedgehog)
- PTHLH (parathyroid hormone like hormone)
